Organism: Homo sapiens
Source: DrugCentral

Targets (12):
- ADRA1A (adrenoceptor alpha 1A): gpcr
- DRD1 (dopamine receptor D1): antagonist; mechanism of action; pKi 8.4; gpcr
- DRD2 (dopamine receptor D2): antagonist; mechanism of action; pKi 8.82; gpcr
- DRD3 (dopamine receptor D3): antagonist; pKi 8.96; gpcr
- DRD4 (dopamine receptor D4): pKi 8.796; gpcr
- DRD5 (dopamine receptor D5): antagonist; pKi 8.1; gpcr
- HRH1 (histamine receptor H1): pKi 9.066; gpcr
- HTR1A (5-hydroxytryptamine receptor 1A): pKi 5.095; gpcr
- HTR2A (5-hydroxytryptamine receptor 2A): pKi 7.058; gpcr
- KCNK2 (potassium two pore domain channel subfamily K member 2): pIC50 5.7; ion channel
- SIGMAR1 (sigma receptor chaperone 1): pIC50 8.65; membrane receptor
- SLC22A1 (solute carrier family 22 member 1): pIC50 4.05; transporter

Compound: flupentixol
